# Diverticulitis

Organism: Homo sapiens
Source: Harmonizome dataset DisGeNET Gene-Disease Associations
Set type: disease
Association: gene-disease associations curated from genetic association studies
Measurement: genetic association by data aggregation from genome-wide association and other genetic association studies

Genes (36):
- ACAD8 (acyl-CoA dehydrogenase family member 8)
- ACR (acrosin)
- ADIPOQ (adiponectin, C1Q and collagen domain containing)
- ARHGAP15 (Rho GTPase activating protein 15)
- ARSA (arylsulfatase A)
- CALCB (calcitonin related polypeptide beta)
- CCL11 (C-C motif chemokine ligand 11)
- CD40 (CD40 molecule)
- CD40LG (CD40 ligand)
- CHPT1 (choline phosphotransferase 1)
- CLEC7A (C-type lectin domain containing 7A)
- COLQ (collagen like tail subunit of asymmetric acetylcholinesterase)
- CRP (C-reactive protein)
- DHDDS (dehydrodolichyl diphosphate synthase subunit)
- FOLR2 (folate receptor beta)
- HSP90B1 (heat shock protein 90 beta family member 1)
- IL18 (interleukin 18)
- IL18BP (interleukin 18 binding protein)
- IL6 (interleukin 6)
- LAMB4 (laminin subunit beta 4)
- LCN2 (lipocalin 2)
- LEP (leptin)
- MMP1 (matrix metallopeptidase 1)
- MMP13 (matrix metallopeptidase 13)
- MMP2 (matrix metallopeptidase 2)
- MMP9 (matrix metallopeptidase 9)
- NALF1 (NALCN channel auxiliary factor 1)
- PDE7B (phosphodiesterase 7B)
- PHOX2B (paired like homeobox 2B)
- RET (ret proto-oncogene)
- SAG (S-antigen visual arrestin)
- SERPINA1 (serpin family A member 1)
- SLC6A4 (solute carrier family 6 member 4)
- TH (tyrosine hydroxylase)
- TNFSF15 (TNF superfamily member 15)
- VEGFA (vascular endothelial growth factor A)

Link: https://www.disgenet.org/browser/0/1/0/C0012813
